# ZNF347 (zinc finger protein 347)

Organism: Homo sapiens
Source: ChEA3 tissue library, brain
Content: genes co-expressed with the factor in samples of this tissue

Co-expressed genes (300):
RP11-339F13.2, CELA1, RPSAP23, KLRD1, REXO1L1P, IKZF3, HTN1, MDM4, TOR1AIP2, CCDC122, PARP15, ZC3H11D, CYSLTR1, CFAP69, TIGD1, LDHAL6CP, SRSF3, MYLK3, CA5A, C4BPB, HNRNPA1P54, FANCD2, SLC28A1, RP11-307A17.2, KCNK6,
AMD1P4, ZNF471, RP11-153M7.3, C4orf36, ORC6, GALR1, RP11-455G16.1, SLFN12L, TPH2, TMEM212, SACK1F, MORC4, LRRC74B, TRIM72, F2RL3, ZNF26, CTCFL, CYP3A5, HCAR1, HELB, FSIP2, POTEC, TCAF2, SCIN, KCNE4,
SLC14A2, RP11-271K11.5, ARHGAP15, ZBTB8B, FAM241A, SFT2D2, SAG, SPATA6L, WTIP, OLA1P3, RPAP2, RP11-749H20.3, TOGARAM2, ZNF665, KYNU, CYB5R5, CRX, EPPIN, ACSM2B, HELLS, MIPOL1, RP11-551L14.4, ASTN2, OR7D2, FRK,
TMEM236, INO80C, ZNF66, TCF23, POLR2J3, LCLAT1, ADGRF1, EYS, AKR1B15, ZNF814, PABPC1P11, TRIM73, DELEC1, WDPCP, CCDC125, ASB3, CNOT9, OPHN1, ZDHHC15, POC1B, NIBAN3, ERVW-1, REL, ACOT11, NOPCHAP1,
TNFRSF9, GADL1, CTD-2554C21.2, PDE6A, MTPAP, AP002962.1, HSD17B2, ZNF37A, FAM111B, ZNF716, RNF125, ZNF440, PGBD4, RASEF, ZNF562, AC008072.1, MMS22L, RP1-76C18.1, ZNF969P, MARVELD3, KLHL33, ZNF557, AL365202.1, SLC25A45, PTGIR,
HERC2P8, SEC14L6, HERC2P5, FAM221A, NMNAT1, CNR2, NXNL2, CCDC90B, PKD1L2, C12orf60, LRRC57, RP5-1000K24.2, FCRL5, TEX35, MRPS17P1, LINC02898, FFAR2, ACSM2A, CLN5, L2HGDH, KIR3DX1, SPN, TRAPPC3L, SLC52A1, ZNG1C,
ANKLE1, ATP10B, DYNAP, BRIP1, KIN, ZNF556, EFCAB3, SRGAP1, CYP1A2, CCL28, FAM76A, RP11-598D12.1, MPV17L, C2orf69P4, IGLVI-70, UGT1A1, ZNF793, TMEM182, C5AR2, KLHL6, NANOG, PCDHB1, SNX29P2, AKAP13, ORC4,
ZNF101, RP11-484L7.2, BMP6P1, CTC-281F24.3, NCMAP, TRIM38, TLCD2, PCLAF, HTN3, GSG1, CHST12, RP11-124L9.2, RGPD5, SEPTIN7P2, IL36A, GBP4, NUGGC, RDH16, MCTP2, CA5B, ZBP1, TMPRSS4, HAT1, NPFFR1, HTRA4,
AL023806.1, TNRC6B, SPTLC3, RP11-536C10.3, FBXO15, CENPK, TBC1D8B, STK3, ZNF493, ZNF670-ZNF695, NUP107, C16orf54, ADGRE2, ODF2L, RP11-286N22.8, PCDHGA6, ADAM32, FCAR, LA16C-431H6.6, H2AZ1, MRPL42, SRSF10, ANKRD20A19P, SPIB, TAF8,
CCR4, FCRL2, C1orf56, C6orf132, SH2D3A, SLC30A2, RAD52, NASP, PCDHA4, TECRL, DAPK2, SLC22A25, DOCK8-AS1, TMEM105, MAB21L3, DLEU1, SPC25, GCNT3, RP11-402K9.1, MCOLN3, TSLIG1, RP11-153I24.5, MARVELD2, ZNF554, ANKRD36C,
PTBP2, ZNF506, ZNF713, IL12RB1, RP11-111M22.2, CEACAM7, SPC24, LRRC19, LARP4B, INTU, ABCA9, ZNF426, XAF1, STAG3L3, ZNF714, HMGN2, RP11-229P13.2, IL21R, FMO5, KIAA0586, FAM227A, CTC-224D3.1, RP11-10O17.1, RP11-619A10.1, GSTO2,
PCDHGA8, ADH4, CABP4, RP11-74M13.4, XKR5, IDO2, FBXO48, PATE4, TNIP3, UGT2A1, IYD, ANKRD10, ALPK1, C1orf167, SNX20, CDKAL1, DCLRE1C, BLOC1S6, OCLN, KCNMB1, CRACR2A, KNOP1, PIGR, NHSL1, TET1
